Organism: Homo sapiens
Source: Enrichr library Rummagene transcription factors
Set type: gene sets mined from supplementary tables of open-access papers
Resource: https://rummagene.com/

Genes (21):
NANOGP1, LIN28A, CDH1, SRC, MSX1, BMPER, SNAI2, NOG, ID2, SOX7, BMP4, SOX2, PARP1, CALR, TBX3, NANOG, NANOGP8, PLAU, ID3, GATA6, VCL

Gene set: PMC8130943-pcbi.1008962.s004.xlsx-Contents Of S4 file-POU5F1 POU5F1
Study: PMC8130943
